Gene list: CD40LG
Species: Homo sapiens
Database: Harmonizome dataset Pathway Commons Protein-Protein Interactions
Description: CD40 ligand. The protein encoded by this gene is expressed on the surface of T cells. It regulates B cell function by engaging CD40 on the B cell surface. A defect in this gene results in an inability to undergo immunoglobulin class switch and is associated with hyper-IgM syndrome. [provided by RefSeq, Jul 2008] (NCBI Entrez Gene Database, 959)
Link: http://www.ncbi.nlm.nih.gov/gene/959
Set type: interacting protein
Association: protein-protein associations from low-throughput or high-throughput protein-protein interaction data
Measurement: association by data aggregation

Genes (26):
- AKT1 (AKT serine/threonine kinase 1)
- APOA1 (apolipoprotein A1)
- BIRC2 (baculoviral IAP repeat containing 2)
- BIRC3 (baculoviral IAP repeat containing 3)
- CD40 (CD40 molecule)
- CD5L (CD5 molecule like)
- CRYAB (crystallin alpha B)
- HPR (haptoglobin-related protein)
- IGHG1 (immunoglobulin heavy constant gamma 1 (G1m marker))
- IGKC (immunoglobulin kappa constant)
- MAP2K4 (mitogen-activated protein kinase kinase 4)
- MAPK10 (mitogen-activated protein kinase 10)
- MAPK11 (mitogen-activated protein kinase 11)
- MAPK14 (mitogen-activated protein kinase 14)
- MAPK8 (mitogen-activated protein kinase 8)
- MAPK9 (mitogen-activated protein kinase 9)
- NFKB1 (nuclear factor kappa B subunit 1)
- NFKBIA (NFKB inhibitor alpha)
- RELA (RELA proto-oncogene, NF-kB subunit)
- RNF128 (ring finger protein 128)
- STAT5A (signal transducer and activator of transcription 5A)
- TP53 (tumor protein p53)
- TRAF1 (TNF receptor associated factor 1)
- TRAF2 (TNF receptor associated factor 2)
- TRAF3 (TNF receptor associated factor 3)
- UBC (ubiquitin C)
